Gene group: Transfer rnas (TRNA)
Species: Drosophila melanogaster
Database: FlyBase gene groups
Identifier: FBgg0000459
Child terms with annotated genes: Mitochondrial transfer rnas (TRNA-MT) (22); Cytosolic transfer rnas (TRNA-C) (295)

Mitochondrial transfer rnas (TRNA-MT) (22):
- mt:tRNA:Ala-TGC (mitochondrial transfer RNA:Alanine-TGC)
- mt:tRNA:Arg-TCG (mitochondrial transfer RNA:Arginine-TCG)
- mt:tRNA:Asp-GTC (mitochondrial transfer RNA:Aspartic acid-GTC)
- mt:tRNA:Cys-GCA (mitochondrial transfer RNA:Cysteine-GCA)
- mt:tRNA:Gln-TTG (mitochondrial transfer RNA:Glutamine-TTG)
- mt:tRNA:Glu-TTC (mitochondrial transfer RNA:Glutamic acid-TTC)
- mt:tRNA:Gly-TCC (mitochondrial transfer RNA:Glycine-TCC)
- mt:tRNA:His-GTG (mitochondrial transfer RNA:Histidine-GTG)
- mt:tRNA:Ile-GAT (mitochondrial transfer RNA:Isoleucine-GAT)
- mt:tRNA:Leu-TAA (mitochondrial transfer RNA:Leucine-TAA)
- mt:tRNA:Leu-TAG (mitochondrial transfer RNA:Leucine-TAG)
- mt:tRNA:Lys-CTT (mitochondrial transfer RNA:Lysine-CTT)
- mt:tRNA:Met-CAT (mitochondrial transfer RNA:Methionine-CAT)
- mt:tRNA:N (mitochondrial asparagine tRNA)
- mt:tRNA:Phe-GAA (mitochondrial transfer RNA:Phenylalanine-GAA)
- mt:tRNA:Pro-TGG (mitochondrial transfer RNA:Proline-TGG)
- mt:tRNA:Ser-GCT (mitochondrial transfer RNA:Serine-GCT)
- mt:tRNA:Ser-TGA (mitochondrial transfer RNA:Serine-TGA)
- mt:tRNA:Thr-TGT (mitochondrial transfer RNA:Threonine-TGT)
- mt:tRNA:Trp-TCA (mitochondrial transfer RNA:Tryptophan-TCA)
- mt:tRNA:Tyr-GTA (mitochondrial transfer RNA:Tyrosine-GTA)
- mt:tRNA:Val-TAC (mitochondrial transfer RNA:Valine-TAC)

Cytosolic transfer rnas (TRNA-C) (295):
tRNA:Asp-GTC-1-9, tRNA:Arg-TCG-1-1, tRNA:Leu-CAG-1-5, tRNA:Thr-AGT-1-4, tRNA:Glu-CTC-1-1, tRNA:Gly-GCC-1-10, tRNA:Gly-GCC-1-4, tRNA:Leu-CAA-1-1, tRNA:Pro-TGG-1-3, tRNA:Pro-TGG-1-4, tRNA:Val-TAC-1-1, tRNA:Trp-CCA-2-6, tRNA:Ser-GCT-2-3, tRNA:Glu-CTC-3-9, tRNA:Lys-TTT-2-5, tRNA:Tyr-GTA-1-3, tRNA:His-GTG-1-1, tRNA:Thr-TGT-2-5, tRNA:Val-CAC-2-4, tRNA:Glu-CTC-3-7, tRNA:Cys-GCA-4-1, tRNA:Ile-AAT-1-1, tRNA:Lys-CTT-1-8, tRNA:Asn-GTT-1-8, tRNA:Lys-CTT-1-5,
tRNA:Lys-TTT-2-1, tRNA:Gln-CTG-2-5, tRNA:Ala-AGC-2-10, tRNA:Ile-AAT-1-5, tRNA:Ser-GCT-2-4, tRNA:Cys-GCA-3-1, tRNA:Asn-GTT-1-4, tRNA:Met-CAT-1-1, tRNA:Pro-AGG-1-2, tRNA:Val-CAC-1-1, tRNA:Gly-GCC-2-1, tRNA:Ala-AGC-2-6, tRNA:Phe-GAA-1-1, tRNA:Lys-CTT-1-7, tRNA:Arg-TCT-2-1, tRNA:Ser-AGA-2-1, tRNA:Cys-GCA-1-4, tRNA:Glu-CTC-3-4, tRNA:Trp-CCA-2-3, tRNA:iMet-CAT-1-1, tRNA:Gly-GCC-1-13, tRNA:Ile-AAT-1-7, tRNA:Tyr-GTA-1-5, tRNA:Leu-CAA-2-1, tRNA:Ala-CGC-1-2,
tRNA:Lys-CTT-1-9, tRNA:Ala-AGC-2-8, tRNA:Asn-GTT-1-2, tRNA:iMet-CAT-2-1, tRNA:Thr-AGT-2-1, tRNA:Ser-CGA-1-2, tRNA:Thr-TGT-2-1, tRNA:Val-AAC-2-3, tRNA:Tyr-GTA-1-6, tRNA:Tyr-GTA-1-2, tRNA:Ala-AGC-2-5, tRNA:Arg-ACG-1-8, tRNA:Phe-GAA-1-8, tRNA:Arg-ACG-1-7, tRNA:Pro-AGG-1-5, tRNA:Lys-CTT-1-1, tRNA:Ala-TGC-1-1, tRNA:Thr-AGT-1-3, tRNA:Gly-TCC-1-1, tRNA:Ser-AGA-2-2, tRNA:Arg-ACG-1-10, tRNA:Arg-TCT-1-1, tRNA:Tyr-GTA-1-9, tRNA:Gly-TCC-1-2, tRNA:Pro-CGG-2-1,
tRNA:Glu-CTC-2-3, tRNA:Leu-AAG-1-4, tRNA:Val-AAC-1-2, tRNA:Leu-AAG-1-3, tRNA:Asp-GTC-1-3, tRNA:Ala-AGC-2-11, tRNA:Ser-CGA-1-4, tRNA:Glu-TTC-1-4, tRNA:Ser-GCT-1-1, tRNA:Tyr-GTA-1-8, tRNA:Glu-CTC-5-1Psi, tRNA:Gln-TTG-1-2, tRNA:Asp-GTC-1-5, tRNA:Glu-CTC-2-1, tRNA:Leu-CAG-1-2, tRNA:Glu-TTC-1-2, tRNA:Asn-GTT-1-7, tRNA:Ser-CGA-1-1, tRNA:Arg-TCG-3-4, tRNA:Arg-CCT-1-1, tRNA:Gln-CTG-2-1, tRNA:Gly-GCC-1-6, tRNA:Trp-CCA-1-2, tRNA:SeC-TCA-1-1, tRNA:Lys-CTT-1-11,
tRNA:Lys-TTT-2-3, tRNA:Lys-CTT-1-6, tRNA:Pro-TGG-1-2, tRNA:Thr-CGT-1-1, tRNA:Trp-CCA-2-1, tRNA:His-GTG-1-3, tRNA:Lys-CTT-1-4, tRNA:Gln-TTG-1-1, tRNA:Cys-GCA-1-2, tRNA:His-GTG-1-5, tRNA:Asp-GTC-1-6, tRNA:Ile-AAT-2-1Psi, tRNA:Gln-TTG-1-3, tRNA:Thr-TGT-2-4, tRNA:Cys-GCA-1-3, tRNA:Glu-CTC-2-2, tRNA:Arg-TCG-3-3, tRNA:Glu-CTC-3-6, tRNA:Asn-GTT-1-5, tRNA:Asp-GTC-1-2, tRNA:Leu-TAA-1-1, tRNA:Phe-GAA-1-5, tRNA:Ala-CGC-1-1, tRNA:Thr-AGT-3-1Psi, tRNA:Val-AAC-2-1,
tRNA:Asp-GTC-1-1, tRNA:Asn-GTT-1-1, tRNA:Val-CAC-2-1, tRNA:Ala-AGC-2-1, tRNA:Glu-TTC-1-3, tRNA:Val-TAC-1-2, tRNA:Ser-TGA-1-1, tRNA:Trp-CCA-2-2, tRNA:Asp-GTC-1-11, tRNA:His-GTG-1-2, tRNA:Trp-CCA-1-1, tRNA:Pro-AGG-1-1, tRNA:Gly-TCC-2-1, tRNA:iMet-CAT-1-2, tRNA:Leu-CAG-1-6, tRNA:Pro-AGG-1-3, tRNA:Gly-GCC-1-7, tRNA:Asp-GTC-1-7, tRNA:Ile-TAT-1-1, tRNA:Leu-CAG-1-4, tRNA:Thr-AGT-1-7, tRNA:Pro-AGG-1-6, tRNA:Tyr-GTA-1-4, tRNA:Arg-TCG-2-3, tRNA:Pro-CGG-2-2,
tRNA:Pro-CGG-2-3, tRNA:Thr-CGT-1-2, tRNA:Asn-GTT-1-6, tRNA:Ser-AGA-2-3, tRNA:Leu-TAA-3-1, tRNA:Lys-TTT-2-2, tRNA:Arg-ACG-1-9, tRNA:iMet-CAT-1-3, tRNA:Arg-TCG-2-1, tRNA:Ser-AGA-3-2, tRNA:Gln-CTG-2-3, tRNA:Gly-GCC-1-8, tRNA:Ser-CGA-1-3, tRNA:Lys-CTT-1-13, tRNA:Glu-TTC-1-1, tRNA:Ser-AGA-3-1, tRNA:Ser-GCT-2-2, tRNA:Pro-TGG-1-5, tRNA:Cys-GCA-1-1, tRNA:Glu-CTC-3-3, tRNA:Gly-TCC-1-3, tRNA:Glu-TTC-1-6, tRNA:Ser-GCT-2-1, tRNA:Met-CAT-1-2, tRNA:Gly-GCC-1-11,
tRNA:Ile-AAT-1-2, tRNA:Lys-TTT-2-4, tRNA:Ala-CGC-1-3, tRNA:iMet-CAT-1-5, tRNA:Asp-GTC-1-12, tRNA:Met-CAT-1-5, tRNA:Asp-GTC-1-4, tRNA:Thr-AGT-1-1, tRNA:Glu-CTC-3-2, tRNA:Ile-TAT-1-2, tRNA:Leu-CAG-1-8, tRNA:Pro-AGG-1-7, tRNA:Met-CAT-2-1, tRNA:Val-CAC-2-2, tRNA:Val-CAC-2-6, tRNA:Arg-TCG-2-2, tRNA:Thr-CGT-1-3, tRNA:Gln-TTG-2-1, tRNA:Gly-GCC-1-2, tRNA:Gly-TCC-1-4, tRNA:Ser-AGA-2-4, tRNA:Asp-GTC-2-1, tRNA:Arg-TCG-4-1, tRNA:Leu-CAG-1-3, tRNA:Arg-ACG-1-5,
tRNA:Thr-TGT-2-3, tRNA:Ile-AAT-1-6, tRNA:Met-CAT-1-3, tRNA:Pro-CGG-1-1, tRNA:Arg-TCG-2-4, tRNA:Phe-GAA-1-6, tRNA:Ser-GCT-2-5, tRNA:Asn-GTT-1-10, tRNA:iMet-CAT-1-4, tRNA:Gly-GCC-1-9, tRNA:Ala-AGC-2-7, tRNA:Glu-CTC-3-1, tRNA:Gln-CTG-4-1, tRNA:Leu-CAG-1-7, tRNA:Leu-CAG-1-1, tRNA:Val-AAC-2-4, tRNA:Arg-CCT-1-3, tRNA:Gln-CTG-1-1, tRNA:Arg-ACG-1-1, tRNA:Gly-GCC-1-12, tRNA:Glu-CTC-3-8, tRNA:Tyr-GTA-1-7, tRNA:Gln-CTG-3-1, tRNA:Thr-AGT-1-5, tRNA:Asn-GTT-1-9,
tRNA:Leu-AAG-1-2, tRNA:Phe-GAA-1-2, tRNA:His-GTG-1-4, tRNA:Pro-CGG-3-1, tRNA:Phe-GAA-1-4, tRNA:Gln-CTG-2-2, tRNA:Asp-GTC-1-8, tRNA:Lys-CTT-1-10, tRNA:Arg-ACG-1-4, tRNA:Val-CAC-2-5, tRNA:Met-CAT-1-4, tRNA:Ser-TGA-2-1, tRNA:Lys-CTT-1-12, tRNA:Ala-AGC-1-1, tRNA:Thr-AGT-1-2, tRNA:Pro-AGG-1-4, tRNA:Asn-GTT-1-3, tRNA:Arg-TCT-3-1, tRNA:Leu-CAA-2-2, tRNA:Val-AAC-2-2, tRNA:Ile-AAT-1-8, tRNA:Cys-GCA-2-1, tRNA:Arg-CCT-1-2, tRNA:Leu-AAG-1-1, tRNA:Ala-AGC-2-9,
tRNA:Phe-GAA-1-3, tRNA:Ala-TGC-2-1, tRNA:Ala-AGC-2-4, tRNA:Pro-TGG-1-1, tRNA:Leu-TAA-2-1, tRNA:Thr-TGT-1-1, tRNA:His-GTG-2-1Psi, tRNA:Gly-GCC-1-1, tRNA:Ile-AAT-1-4, tRNA:Leu-TAG-1-2, tRNA:Ser-AGA-1-1, tRNA:Thr-TGT-2-2, tRNA:Tyr-GTA-2-1, tRNA:Ser-AGA-2-5, tRNA:Glu-TTC-1-5, tRNA:Asp-GTC-3-1, tRNA:Gly-TCC-2-2, tRNA:Val-AAC-1-1, tRNA:Arg-ACG-1-3, tRNA:Arg-TCG-3-1, tRNA:Ile-AAT-1-3, tRNA:Glu-CTC-6-1Psi, tRNA:Val-CAC-2-3, tRNA:Tyr-GTA-1-1, tRNA:Arg-ACG-1-6,
tRNA:Ile-AAT-1-9, tRNA:Lys-CTT-1-2, tRNA:Leu-TAA-4-1, tRNA:Arg-ACG-1-2, tRNA:Arg-TCG-3-2, tRNA:Lys-CTT-1-3, tRNA:Phe-GAA-1-7, tRNA:Trp-CCA-2-4, tRNA:Ala-AGC-2-2, tRNA:Lys-TTT-1-1, tRNA:Ala-AGC-2-3, tRNA:Gln-CTG-2-4, tRNA:Glu-CTC-3-5, tRNA:Gly-GCC-1-5, tRNA:Leu-TAG-1-1, tRNA:Gly-GCC-1-3, tRNA:Asp-GTC-1-10, tRNA:Leu-CAA-2-3, tRNA:Trp-CCA-2-5, tRNA:Thr-AGT-1-6
